# pinhead sperm

Organism: Mus musculus
Source: Mouse Genome Informatics, Mammalian Phenotype annotations of single-gene genotypes

a sperm head that is unusually oblong in shape and much smaller than normal; typically, pinhead sperm result when the centrioles from which the sperm tails develop are not correctly aligned opposite the developing acrosome so that sperm heads are lost and absorbed during epididymal transit

Genes whose perturbation gives this phenotype (3):
- Henmt1 (HEN1 methyltransferase homolog 1 (Arabidopsis)): Henmt1<pin>/Henmt1<pin> PMID:26496356
- Ido1 (indoleamine 2,3-dioxygenase 1): Ido1<tm1Alm>/Ido1<tm1Alm> PMID:21189261
- Ppp1cc (protein phosphatase 1 catalytic subunit gamma): Ppp1cc<tm1Var>/Ppp1cc<tm1Var> PMID:17301292

Identifier: MP:0009236
Synonyms: pin-head sperm
Parent terms: is a small sperm head
